# DNA (cytosine-5-)-methyltransferase activity

Organism: Xenopus tropicalis
Source: Gene Ontology annotations
Aspect: molecular function
Evidence codes: IBA biological aspect of ancestor; IEA electronic annotation

Catalysis of the reaction: a 2'-deoxycytidine in DNA + S-adenosyl-L-methionine = a 5-methyl-2'-deoxycytidine in DNA + H+ + S-adenosyl-L-homocysteine.

Genes annotated directly (4):
- dnmt1 (DNA methyltransferase 1): enables, IEA; IBA
- dnmt3al (DNA (cytosine-5)-methyltransferase 3A like): enables, IEA
- dnmt3a (DNA (cytosine-5-)-methyltransferase 3 alpha): enables, IEA
- trdmt1 (tRNA aspartic acid methyltransferase 1): enables, IEA

Identifier: GO:0003886
Parent terms: is a S-adenosylmethionine-dependent methyltransferase activity; is a DNA-methyltransferase activity
Child terms with annotated genes: DNA (cytosine-5-)-methyltransferase activity, acting on CpG substrates (1)
